pre-mRNA 3'-splice site binding
Candida dubliniensis CD36, Gene Ontology annotations

Binding to a pre-mRNA 3' splice site sequence.

Identifier: GO:0030628
Synonyms: pre-mRNA 3' splice site binding
Parent terms: is a pre-mRNA binding
Aspect: molecular function
Evidence codes: IEA electronic annotation

Genes annotated directly (1):
- SLU7 (mRNA splicing protein): enables, IEA
